Organism: Drosophila melanogaster
Source: Gene Ontology annotations
Aspect: biological process
Evidence codes: IBA biological aspect of ancestor; IEA electronic annotation; ISS sequence or structural similarity

Genes annotated directly (2):
- Ak3 (Adenylate kinase 3): involved in, ISS; IEA
- Ak2 (Adenylate kinase 2): involved in, IEA; IBA

GO term: ADP biosynthetic process
The chemical reactions and pathways resulting in the formation of ADP, adenosine 5'-diphosphate.
Identifier: GO:0006172
Synonyms: ADP anabolism; ADP biosynthesis; ADP formation; ADP synthesis
Parent terms: is a purine ribonucleotide biosynthetic process; is a purine ribonucleoside diphosphate biosynthetic process; is a ADP metabolic process
